pseudocoelom
Caenorhabditis elegans, WormBase anatomy annotations

A fluid-filled space enclosed on the outside by the basal laminae of the bodywall tissues, principally those of the bodywall muscles and the hypodermis. Within this space the digestive tract and reproductive tract lie separately, each enclosed by its own basal lamina.  Intercellular signals, nutrients and waste products can travel between all tissues bordering this space.

Identifier: WBbt:0005745
Parent terms: is a extracellular component; is a body region; part of coelomic system

Genes expressed here (6):
- vit-2 (Vitellogenin-2): WBPaper00048993
- T26E3.4 (RWD domain-containing protein): WBPaper00036040
- alr-1 (Homeobox ARX homolog alr-1): partial, WBPaper00026656
- pgrn-1 (Granulins domain-containing protein): WBPaper00038205
- asp-6 (Aspartic protease 6): WBPaper00028758
- num-1 (Numb-related protein 1;PID domain-containing protein): WBPaper00031894

Genes expressed here: WBPaper00029055 (4):
- npax-4 (Paired domain-containing protein)
- sma-4 (Dwarfin sma-4;MH2 domain-containing protein)
- let-607 (CREB-H transcription factor homolog let-607)
- pqm-1 (Zinc finger transcription factor pqm-1)
